(3R)-hydroxyacyl-[acyl-carrier-protein] dehydratase activity
Pseudomonas aeruginosa PAO1, Gene Ontology annotations

Catalysis of the reaction: a (3R)-hydroxyacyl-[acyl-carrier-protein] = a (2E)-enoyl-[acyl-carrier-protein] + H2O.

Identifier: GO:0019171
Synonyms: 3-hydroxyacyl-[acyl-carrier protein] dehydratase activity; 3-hydroxyacyl-ACP dehydratase activity
Parent terms: is a hydro-lyase activity
Aspect: molecular function
Evidence codes: IBA biological aspect of ancestor; IEA electronic annotation

Genes annotated directly (4):
- fabA (3-hydroxydecanoyl-ACP dehydratase): enables, IEA; IBA
- fabZ (3-hydroxyacyl-[acyl-carrier-protein] dehydratase FabZ): enables, IEA; IBA
- PA0878 (hypothetical protein): enables, IBA
- PA3302 (hypothetical protein): enables, IBA
